# rib (part 1 of 2)

Organism: Mus musculus
Source: Alliance of Genome Resources curated wild-type expression
Aspect: anatomical structure

Genes expressed here (687):
- 2300002M23Rik: (TS24, immunohistochemistry) PMID:18757743
- 2310057M21Rik: (TS23, RNA in situ) PMID:21267068
- 2610042L04Rik: (TS23, RNA in situ) PMID:21267068
- A230081H15Rik: (TS23, RNA in situ) PMID:21267068
- A530013C23Rik: (TS23, RNA in situ) PMID:21267068
- A930018M24Rik: (TS23, RNA in situ) PMID:21267068
- Abr: (TS23, RNA in situ) PMID:21267068
- Abtb1: (TS23, RNA in situ) PMID:21267068
- Abtb2: (TS23, RNA in situ) PMID:21267068
- Acot6: (TS23, RNA in situ) PMID:21267068
- Acp5: (TS26, RNA in situ) PMID:10853965; (TS23, RNA in situ) PMID:21267068
- Acsbg1 (acyl-CoA synthetase bubblegum family member 1): (TS23, RNA in situ) PMID:21267068
- Acsm2 (acyl-CoA synthetase medium-chain family member 2): (TS23, RNA in situ) PMID:21267068
- Adam12: (TS23, RNA in situ) PMID:21267068
- Adam32: (TS23, RNA in situ) PMID:21267068
- Adamts1: (TS23, RNA in situ) PMID:21267068
- Adamts12: (TS23, RNA in situ) PMID:21267068
- Adamts9: (TS23, RNA in situ) PMID:15939373
- Adamtsl5: (TS25, immunohistochemistry) PMID:23010571; (TS24, immunohistochemistry) PMID:23010571
- Adgra3: (TS23, RNA in situ) PMID:21267068
- Adhfe1: (TS23, RNA in situ) PMID:21267068
- Adipor1: (TS23, RNA in situ) PMID:15939384
- Adipor2: (TS23, RNA in situ) PMID:15939384
- Adk: (TS23, RNA in situ) PMID:21267068
- Adrm1 (adhesion regulating molecule 1 26S proteasome ubiquitin receptor): (TS23, RNA in situ) PMID:21267068
- Aebp1: (TS23, immunohistochemistry) PMID:11438679; (TS24, immunohistochemistry) PMID:15749083
- Ahr: (TS23, immunohistochemistry) PMID:8589437
- Ak9: (TS23, RNA in situ) PMID:21267068
- Alpl (alkaline phosphatase, liver/bone/kidney): (TS23, RNA in situ) PMID:21267068
- Angptl1: (TS23, RNA in situ) PMID:21267068
- Angptl2: (TS23, RNA in situ) PMID:21267068
- Angptl4: (TS23, RNA in situ) PMID:21267068
- Ank: (TS23, RNA in situ) PMID:12056852
- Ano1: (TS24, RNA in situ) PMID:18729231
- Ano6: (TS24, RNA in situ) PMID:22936354
- Anxa1: (TS23, RNA in situ) PMID:21267068
- Aoc3: (TS25, immunohistochemistry) PMID:18729210
- Apba2: (TS23, RNA in situ) PMID:21267068
- Apc2: (TS23, RNA in situ) PMID:21267068
- Aqp1: (TS23, RNA in situ) PMID:21267068
- Arhgap24: (TS23, RNA in situ) PMID:21267068
- Arhgap27: (TS23, RNA in situ) PMID:21267068
- Asb4: (TS23, RNA in situ) PMID:21267068
- Ascl2: (TS23, RNA in situ) PMID:21267068
- Aspn: (TS23, RNA in situ) PMID:11152695
- Atosa: (TS23, RNA in situ) PMID:21267068
- Atp6v0a2: (TS23, RNA in situ) PMID:21267068
- Atp6v1b1: (TS24, RNA in situ) PMID:7945239
- Atp8b2: (TS23, RNA in situ) PMID:21267068
- Avpi1 (arginine vasopressin-induced 1): (TS23, RNA in situ) PMID:21267068
- Bacc1: (TS23, RNA in situ) PMID:21267068
- Bambi: (TS23, RNA in situ) PMID:21267068
- BC016548: (TS23, RNA in situ) PMID:21267068
- BC039771: (TS23, RNA in situ) PMID:21267068
- Bcat1: (TS23, RNA in situ) PMID:21267068
- Bcl9l: (TS23, RNA in situ) PMID:21267068
- Bglap: (TS24, immunohistochemistry) PMID:15922673
- Bglap2: (TS24, immunohistochemistry) PMID:15922673
- Bhlhb9: (TS23, RNA in situ) PMID:21267068
- Bmp1: (TS24, RNA in situ) PMID:8174772
- Bmp3: (TS23, RNA in situ) PMID:21267068
- Bmp5: (TS23, RNA in situ) PMID:21267068; (TS28, northern) PMID:7958439
- Bmpr1b (bone morphogenetic protein receptor, type 1B): (TS23, RNA in situ) PMID:7750489
- Boc: (TS25, RNA in situ) PMID:11891987
- Bpnt2: (TS26, knock-in reporter) PMID:18695242
- Brme1 (break repair meiotic recombinase recruitment factor 1): (TS23, RNA in situ) PMID:21267068
- Brpf3: (TS23, RNA in situ) PMID:21267068
- Bub1: (TS23, RNA in situ) PMID:21267068
- C1qtnf2: (TS23, RNA in situ) PMID:21267068
- C1qtnf3 (C1q and tumor necrosis factor related protein 3): (TS28, northern) PMID:11071891
- C2cd2l: (TS23, RNA in situ) PMID:21267068
- C530043K16Rik: (TS23, RNA in situ) PMID:21267068
- Ca3: (TS23, RNA in situ) PMID:21267068
- Cacna1h: (TS23, RNA in situ) PMID:12060068
- Cadps2: (TS23, RNA in situ) PMID:21267068
- Calm4: (TS24, immunohistochemistry) PMID:15922673
- Calm5: (TS24, immunohistochemistry) PMID:15922673
- Caly: (TS23, RNA in situ) PMID:21267068
- Carmil1: (TS23, RNA in situ) PMID:21267068
- Cartpt: (TS23, RNA in situ) PMID:21267068
- Cbfb: (TS26, western) PMID:12434152
- Cbs: (TS27, RNA in situ) PMID:12588964
- Ccdc60 (coiled-coil domain containing 60): (TS23, RNA in situ) PMID:21267068
- Ccdc80: (TS27, northern) PMID:15325258; (TS25, northern) PMID:15325258; 1 more
- Ccdc88c: (TS23, RNA in situ) PMID:21267068
- Ccl27a: (TS23, RNA in situ) PMID:21267068
- Ccl27al: (TS23, RNA in situ) PMID:21267068
- Ccn2: (TS24, RNA in situ) PMID:15981023; (TS24, immunohistochemistry) PMID:18481203; 2 more
- Ccn4: (TS23, RNA in situ) PMID:15331410; (TS23, RNA in situ) PMID:21267068
- Ccn5: (TS24, immunohistochemistry) PMID:18481203
- Ccpg1: (TS23, RNA in situ) PMID:21267068
- Cd200: (TS23, RNA in situ) PMID:21267068
- Cd248: (TS23, RNA in situ) PMID:21267068
- Cd276: (TS26, RNA in situ) PMID:15317945
- Cd36: (TS23, RNA in situ) PMID:21267068
- Cd59a (CD59a antigen): (TS23, RNA in situ) PMID:21267068
- Cd70: (TS23, RNA in situ) PMID:21267068
- Cdh2: (TS23, RNA in situ) PMID:21267068
- Cdkl4: (TS23, RNA in situ) PMID:21267068
- Cdkn1c (cyclin dependent kinase inhibitor 1C): (TS23, immunohistochemistry) PMID:11677056; (TS25, immunohistochemistry) PMID:11677056
- Ceacam1: (TS26, RNA in situ) PMID:2133556; (TS23, RNA in situ) PMID:2133556
- Cebpz: (TS23, RNA in situ) PMID:21267068
- Cenps: (TS23, RNA in situ) PMID:21267068
- Cfap119: (TS23, RNA in situ) PMID:21267068
- Cfap97d2: (TS23, RNA in situ) PMID:21267068
- Cfh: (TS23, RNA in situ) PMID:21267068
- Cgref1: (TS23, RNA in situ) PMID:21267068
- Chad: (TS23, RNA in situ) PMID:21267068
- Chrd: (TS23, RNA in situ) PMID:10767089
- Chst11 (carbohydrate sulfotransferase 11): (TS23, RNA in situ) PMID:12351172
- Chst15: (TS23, RNA in situ) PMID:21267068
- Chst8: (TS23, RNA in situ) PMID:21267068
- Cilp (cartilage intermediate layer protein, nucleotide pyrophosphohydrolase): (TS23, RNA in situ) PMID:21267068
- Cit: (TS23, RNA in situ) PMID:21267068
- Clca3a1: (TS23, RNA in situ) PMID:21267068
- Cldn13: (TS28, RT-PCR) PMID:20844758; (TS27, RT-PCR) PMID:20844758
- Cldn3: (TS28, RT-PCR) PMID:20844758; (TS27, RT-PCR) PMID:20844758
- Clec3a: (TS27, western) PMID:29146595
- Clint1: (TS23, RNA in situ) PMID:21267068
- Clk3: (TS23, RNA in situ) PMID:21267068
- Clmb: (TS23, RNA in situ) PMID:21267068
- Cnmd: (TS27, northern) PMID:11357195; (TS23, RNA in situ) PMID:21267068; 2 more
- Cnot7: (TS23, RNA in situ) PMID:21267068
- Col10a1: (TS26, RT-PCR) PMID:24862038; (TS25, RT-PCR) PMID:17720815; 7 more
- Col11a1: (TS23, RNA in situ) PMID:21267068; (TS23, RNA in situ) PMID:9560475
- Col11a2 (collagen, type XI, alpha 2): (TS23, RNA in situ) PMID:9560475
- Col13a1: (TS23, RNA in situ) PMID:21267068
- Col19a1: (TS23, RNA in situ) PMID:21267068
- Col1a1: (TS24, immunohistochemistry) PMID:20654714; (TS27, RNA in situ) PMID:11230154; 5 more
- Col20a1: (TS23, RNA in situ) PMID:21267068
- Col24a1: (TS23, RNA in situ) PMID:21267068
- Col27a1: (TS23, RNA in situ) PMID:21267068
- Col2a1: (TS25, RT-PCR) PMID:17720815; (TS28, northern) PMID:10213081; 9 more
- Col4a6 (collagen, type IV, alpha 6): (TS23, RNA in situ) PMID:21267068
- Col6a3: (TS25, immunohistochemistry) PMID:24563484
- Col8a1: (TS23, RNA in situ) PMID:21267068
- Col9a1: (TS23, RNA in situ) PMID:21267068
- Col9a2: (TS23, RNA in situ) PMID:21267068
- Col9a3: (TS23, RNA in situ) PMID:21267068
- Colec12: (TS23, RNA in situ) PMID:21267068
- Commd9: (TS23, RNA in situ) PMID:21267068
- Copa: (TS23, RNA in situ) PMID:21267068
- Copb1: (TS23, RNA in situ) PMID:21267068
- Copg1: (TS23, RNA in situ) PMID:21267068
- Cops7b: (TS23, RNA in situ) PMID:21267068
- Cpm: (TS23, RNA in situ) PMID:21267068
- Cpxm1: (TS24, RNA in situ) PMID:10073577
- Cpz: (TS25, immunohistochemistry) PMID:11287206
- Creb3: (TS23, RNA in situ) PMID:21267068
- Creb3l1: (TS23, RNA in situ) PMID:21267068; (TS26, RNA in situ) PMID:11685542; 2 more
- Creld2: (TS23, RNA in situ) PMID:21267068
- Crim1: (TS23, RT-PCR) PMID:17106887
- Crispld1: (TS23, RNA in situ) PMID:21267068
- Crlf2: (TS23, RNA in situ) PMID:21267068
- Crtap: (TS24, immunohistochemistry) PMID:10429950
- Crygd: (TS23, RNA in situ) PMID:21267068
- Csn1s2a: (TS23, RNA in situ) PMID:21267068
- Cspg4: (TS23, RNA in situ) PMID:21267068
- Cthrc1: (TS23, RNA in situ) PMID:21267068
- Cul7: (TS23, RNA in situ) PMID:21267068
- Cux1: (TS23, immunohistochemistry) PMID:1363085
- Cxcl12: (TS23, RNA in situ) PMID:21267068
- Cyb561d2: (TS23, RNA in situ) PMID:21267068
- Cyfip2: (TS23, RNA in situ) PMID:21267068
- Cyp2d13: (TS23, RNA in situ) PMID:21267068
- Cytl1 (cytokine-like 1): (TS23, RNA in situ) PMID:21267068
- Daam2: (TS23, RNA in situ) PMID:21267068
- Dad1 (defender against cell death 1): (TS23, RNA in situ) PMID:21267068
- Dap (death-associated protein): (TS23, RNA in situ) PMID:21267068
- Dcbld1: (TS23, RNA in situ) PMID:21267068
- Dclk1: (TS24, RNA in situ) PMID:23918955
- Dct: (TS23, RNA in situ) PMID:21267068
- Deaf1: (TS23, RNA in situ) PMID:21267068
- Dhrs3: (TS24, RNA in situ) PMID:9853961
- Dkk1: (TS23, RNA in situ) PMID:21267068
- Dkk3: (TS23, RNA in situ) PMID:21267068
- Dlx3: (TS23, RNA in situ) PMID:21267068; (TS27, knock-in reporter) PMID:24948010
- Dmp1: (TS23, RNA in situ) PMID:21267068; (TS24, RNA in situ) PMID:12369786; 1 more
- Dnajc18: (TS23, RNA in situ) PMID:21267068
- Dnm3os: (TS25, knock-in reporter) PMID:18985749
- Dpt: (TS23, RNA in situ) PMID:21267068
- Dusp1: (TS23, RNA in situ) PMID:21267068
- E030007A22Rik (RIKEN cDNA E030007A22 gene): (TS23, RNA in situ) PMID:21267068
- E130006D01Rik: (TS23, RNA in situ) PMID:21267068
- E330013P04Rik: (TS23, RNA in situ) PMID:21267068
- Ebf3: (TS24, knock-in reporter) PMID:24786561
- Ebi3 (Epstein-Barr virus induced gene 3): (TS23, RNA in situ) PMID:21267068
- Ecm2: (TS24, immunohistochemistry) PMID:18757743
- Ecrg4: (TS23, RNA in situ) PMID:21267068
- Eeig1: (TS23, RNA in situ) PMID:21267068
- Efemp1: (TS23, RNA in situ) PMID:12915309
- Egflam: (TS24, immunohistochemistry) PMID:18757743
- Egfr: (TS23, RNA in situ) PMID:21267068
- Ehd1: (TS23, immunohistochemistry) PMID:10395801
- Ehd4: (TS23, RNA in situ) PMID:21267068
- Elk3: (TS24, RNA in situ) PMID:11287193
- Elmo3: (TS23, RNA in situ) PMID:21267068
- Eln: (TS23, RNA in situ) PMID:21267068
- Eme1: (TS23, RNA in situ) PMID:21267068
- Emilin1: (TS24, RNA in situ) PMID:12475644
- Emp3: (TS23, RNA in situ) PMID:21267068
- Enpp2: (TS24, RNA in situ) PMID:9853961; (TS24, RNA in situ) PMID:10473125
- Entpd3: (TS23, RNA in situ) PMID:21267068
- Epb41l2: (TS23, RNA in situ) PMID:21267068
- Ephb2: (TS23, RNA in situ) PMID:21267068
- Ephb4: (TS24, RNA in situ) PMID:7478528
- Eprs1: (TS23, RNA in situ) PMID:21267068
- Epyc: (TS23, RNA in situ) PMID:21267068
- Erg: (TS25, immunohistochemistry) PMID:21060730
- Erlec1: (TS23, RNA in situ) PMID:21267068
- Esr1: (TS23, immunohistochemistry) PMID:18513276; (TS24, immunohistochemistry) PMID:18513276; 2 more
- Esrra: (TS23, RNA in situ) PMID:9178750
- Ets2: (TS23, RNA in situ) PMID:21267068
- Ezhip: (TS23, RNA in situ) PMID:21267068
- Ezr: (TS23, RNA in situ) PMID:21267068
- Faap100 (Fanconi anemia core complex associated protein 100): (TS23, RNA in situ) PMID:21267068
- Fads3: (TS23, RNA in situ) PMID:21267068
- Fam163b: (TS23, RNA in situ) PMID:21267068
- Fam167a: (TS23, RNA in situ) PMID:21267068
- Fam174b: (TS23, RNA in situ) PMID:21267068
- Fam180a: (TS23, RNA in situ) PMID:21267068
- Fam184b: (TS23, RNA in situ) PMID:21267068
- Fam91a1: (TS23, RNA in situ) PMID:21267068
- Fancc: (TS23, RNA in situ) PMID:21267068; (TS27, RNA in situ) PMID:8789444
- Fasn: (TS23, RNA in situ) PMID:21267068
- Fat3: (TS23, RNA in situ) PMID:21267068
- Fbln2: (TS23, RNA in situ) PMID:21267068
- Fbln5: (TS23, RNA in situ) PMID:21267068
- Fbln7: (TS23, RNA in situ) PMID:21267068
- Fbxl15: (TS23, RNA in situ) PMID:21267068
- Fcgrt: (TS23, RNA in situ) PMID:21267068
- Fgf13: (TS26, RNA in situ) PMID:10644718
- Fgf17: (TS23, RNA in situ) PMID:10381577
- Fgf7: (TS24, RNA in situ) PMID:7655084; (TS24, RNA in situ) PMID:8186145
- Fgf8 (fibroblast growth factor 8): (TS23, RNA in situ) PMID:10381577
- Fgfr2: (TS24, RNA in situ) PMID:7655084
- Fgfr3: (TS26, RNA in situ) PMID:9032024; (TS23, RNA in situ) PMID:11566859
- Fgfrl1: (TS23, RNA in situ) PMID:21267068; (TS25, RNA in situ) PMID:12813049
- Fkbp10 (FK506 binding protein 10): (TS25, knock-in reporter) PMID:24777781
- Fkbp11: (TS23, RNA in situ) PMID:21267068
- Fkbp14: (TS23, RNA in situ) PMID:21267068
- Fkbp3 (FK506 binding protein 3): (TS23, RNA in situ) PMID:15908283
- Fkbp7: (TS23, RNA in situ) PMID:21267068
- Fkbp9: (TS23, RNA in situ) PMID:21267068
- Fmod: (TS23, RNA in situ) PMID:21267068
- Fos: (TS24, RNA in situ) PMID:7700631
- Fosb: (TS25, immunohistochemistry) PMID:8668344
- Fosl2: (TS24, immunohistochemistry) PMID:7700631; (TS24, RNA in situ) PMID:7700631; 2 more
- Foxi1: (TS23, RNA in situ) PMID:21267068
- Foxp1: (TS23, RNA in situ) PMID:21267068
- Foxp2: (TS23, RNA in situ) PMID:21267068
- Foxp4: (TS23, RNA in situ) PMID:21267068
- Frmd8: (TS23, RNA in situ) PMID:21267068
- Fry (FRY microtubule binding protein): (TS23, RNA in situ) PMID:21267068
- Frzb: (TS23, RNA in situ) PMID:21267068
- Fzd9: (TS23, RNA in situ) PMID:21267068
- Fzr1: (TS23, RNA in situ) PMID:21267068
- Gaa: (TS23, RNA in situ) PMID:21267068
- Gal: (TS23, immunohistochemistry) PMID:19263439
- Gale: (TS23, RNA in situ) PMID:21267068
- Galnt5: (TS23, RNA in situ) PMID:21267068
- Gask1b (golgi associated kinase 1B): (TS23, RNA in situ) PMID:21267068
- Gdap2: (TS23, RNA in situ) PMID:21267068
- Gdf10 (growth differentiation factor 10): (TS23, RNA in situ) PMID:21267068
- Gdf5: (TS23, RNA in situ) PMID:21267068
- Gfy: (TS23, RNA in situ) PMID:21267068
- Gli1: (TS23, RNA in situ) PMID:21267068
- Gm10340: (TS23, RNA in situ) PMID:21267068
- Gm4755: (TS23, RNA in situ) PMID:21267068
- Gmds: (TS23, RNA in situ) PMID:21267068
- Golga2: (TS23, RNA in situ) PMID:21267068
- Gpa33: (TS23, RNA in situ) PMID:21267068
- Gpc1: (TS23, RNA in situ) PMID:21267068
- Gpr153: (TS23, RNA in situ) PMID:21267068
- Gpr19: (TS23, RNA in situ) PMID:21267068
- Gprin1: (TS23, RNA in situ) PMID:21267068
- Gpx3: (TS24, RNA in situ) PMID:9508085
- Gpx7: (TS23, RNA in situ) PMID:21267068
- Grem1: (TS23, RNA in situ) PMID:21267068
- Grm4 (glutamate receptor, metabotropic 4): (TS23, RNA in situ) PMID:21267068
- Gtf2e2: (TS23, RNA in situ) PMID:21267068
- Gtf2ird1: (TS23, immunohistochemistry) PMID:12971990
- Guca2a: (TS23, RNA in situ) PMID:21267068
- Gucy1a1: (TS23, RNA in situ) PMID:21267068
- Gxylt2 (glucoside xylosyltransferase 2): (TS23, RNA in situ) PMID:21267068
- H13 (histocompatibility 13): (TS23, RNA in situ) PMID:24063864
- H2-T22: (TS23, RNA in situ) PMID:21267068
- Haus4: (TS23, RNA in situ) PMID:21267068
- Hck: (TS23, RNA in situ) PMID:21267068
- Hhip: (TS23, RNA in situ) PMID:21267068
- Hip1r: (TS23, RNA in situ) PMID:21267068
- Hmga2: (TS23, RNA in situ) PMID:21267068
- Hmgb1: (TS24, immunohistochemistry) PMID:19679874
- Hoxa4: (TS23, RNA in situ) PMID:2576648
- Hoxa5: (TS23, RNA in situ) PMID:21267068
- Hoxa7 (homeobox A7): (TS23, RNA in situ) PMID:21267068
- Hpse: (TS23, RNA in situ) PMID:21267068
- Hr (Hr, lysine demethylase and nuclear receptor corepressor): (TS26, RNA in situ) PMID:10536052
- Hs3st1: (TS23, RNA in situ) PMID:21267068
- Hs3st2: (TS23, RNA in situ) PMID:21267068
- Ibsp: (TS23, RNA in situ) PMID:21267068
- Id3 (inhibitor of DNA binding 3): (TS25, RNA in situ) PMID:7547505
- Ide: (TS23, RNA in situ) PMID:21267068
- Idh1: (TS23, RNA in situ) PMID:21267068
- Iffo2: (TS23, RNA in situ) PMID:21267068
- Ifi205: (TS23, RNA in situ) PMID:21267068
- Ift46: (TS25, RT-PCR) PMID:17720815; (TS27, RT-PCR) PMID:17720815
- Igf2r (insulin-like growth factor 2 receptor): (TS25, knock-in reporter) PMID:9076684
- Igsf10: (TS23, RNA in situ) PMID:21267068
- Ihh: (TS28, RT-PCR) PMID:9486541; (TS24, RNA in situ) PMID:9486541; 3 more
- Ikbip: (TS23, RNA in situ) PMID:21267068
- Ikbke: (TS23, RNA in situ) PMID:21267068
- Il12rb1: (TS23, RNA in situ) PMID:21267068
- Il17b: (TS25, immunohistochemistry) PMID:15596145
- Il17rc: (TS23, RNA in situ) PMID:21267068
- Il1rl1: (TS25, RNA in situ) PMID:7883081
- Ing4: (TS23, RNA in situ) PMID:21267068
- Inhba: (TS23, RNA in situ) PMID:21267068
- Inpp5d: (TS23, RNA in situ) PMID:21267068
- Irx5 (Iroquois homeobox 5): (TS23, RNA in situ) PMID:21267068
- Itga10: (TS23, RNA in situ) PMID:21267068
- Itga11: (TS23, RNA in situ) PMID:21267068
- Itgb1: (TS23, RNA in situ) PMID:21267068
- Itpr3: (TS23, RNA in situ) PMID:21267068
- Jag2: (TS23, RNA in situ) PMID:21267068
- Jak2: (TS23, RNA in situ) PMID:21267068
- Kank1: (TS23, RNA in situ) PMID:21267068
- Katnb1: (TS23, RNA in situ) PMID:21267068
- Kcnk1: (TS23, RNA in situ) PMID:21267068
- Kcnmb1: (TS23, RNA in situ) PMID:21267068
- Kcnq3: (TS23, RNA in situ) PMID:21267068
- Kctd10: (TS23, RNA in situ) PMID:21267068
- Kdelr2: (TS23, RNA in situ) PMID:21267068
- Kdelr3: (TS23, RNA in situ) PMID:21267068
- Kdm4c: (TS23, RNA in situ) PMID:21267068
- Kif5a: (TS23, RNA in situ) PMID:21267068
- Klf2: (TS23, RNA in situ) PMID:21267068
- Klf4: (TS23, RNA in situ) PMID:21267068
- Klf9: (TS23, RNA in situ) PMID:21267068
- Klk7: (TS23, RNA in situ) PMID:21267068
- Krt27: (TS23, RNA in situ) PMID:21267068
- Lars1: (TS23, RNA in situ) PMID:21267068
- Ldlr: (TS23, RNA in situ) PMID:21267068
- Lepr: (TS23, RNA in situ) PMID:21267068
- Lgalsl: (TS23, RNA in situ) PMID:21267068
- Lhx4: (TS23, RNA in situ) PMID:21267068
- Loxl3: (TS23, RNA in situ) PMID:21267068
- Loxl4: (TS23, RNA in situ) PMID:21267068
- Lpar3 (lysophosphatidic acid receptor 3): (TS23, RNA in situ) PMID:21267068

Identifier: EMAPA:18010
Parent terms: part of axial skeleton thoracic region; part of rib cage
Child terms with annotated genes: T1 rib (3); T3 rib (1); T10 rib (1); T11 rib (1); T12 rib (1); rib cartilage (64)
